Gene set: ubiquitin-protein transferase activity (GO:0004842)
Species: Caenorhabditis elegans
Database: WormEnrichr library GO Molecular Function AutoRIF
Set type: genes linked to the term through PubMed papers that mention both

Genes (30):
- rpm-1 (E3 ubiquitin-protein ligase rpm-1)
- lin-12 (lin-12/Notch intracellular domain)
- let-23 (Receptor tyrosine-protein kinase let-23;receptor protein-tyrosine kinase)
- fzo-1 (Transmembrane GTPase fzo-1)
- mbk-2 (Dual specificity tyrosine-phosphorylation-regulated kinase mbk-2)
- mei-1 (Meiotic spindle formation protein mei-1)
- lin-18 (Inactive tyrosine-protein kinase RYK)
- fsn-1 (F-box/SPRY domain-containing protein 1)
- emb-1 (Anaphase-promoting complex subunit emb-1)
- ddb-1 (DNA damage-binding protein 1)
- plr-1 (putative E3 ubiquitin-protein ligase plr-1)
- cdt-1 (CDT1 Geminin-binding domain-containing protein)
- cwn-1 (Protein Wnt-1)
- cdt-2 (WD_REPEATS_REGION domain-containing protein)
- ark-1 (Ack-related non-receptor tyrosine kinase)
- lig-4 (DNA ligase IV)
- rnf-1 (RING-type domain-containing protein)
- egl-17 (uncharacterized protein)
- let-60 (Ras protein let-60)
- mel-26 (Protein maternal effect lethal 26;Protein roadkill)
- lin-45 (Raf homolog serine/threonine-protein kinase)
- sem-5 (Sex muscle abnormal protein 5)
- cul-3 (Cullin family profile domain-containing protein;Cullin neddylation domain-containing protein;Cullin-3)
- cwn-2 (Protein Wnt-2)
- eat-3 (Dynamin-like GTPase OPA1, mitochondrial)
- pdr-1 (E3 ubiquitin-protein ligase parkin;RBR-type E3 ubiquitin transferase;Ubiquitin-like domain-containing protein)
- cul-4 (Cullin-4)
- sli-1 (E3 ubiquitin-protein ligase CBL)
- mpk-1 (Mitogen-activated protein kinase mpk-1)
- cam-1 (Tyrosine-protein kinase receptor cam-1)
